Sulfotransferases (STS)
Drosophila melanogaster, FlyBase gene groups

Identifier: FBgg0001132
Parent terms: subgroup of Sulfur-containing group transferases (TTSG)
Child terms with annotated genes: Heparan sulfate sulfotransferases (HSSF) (5); Unclassified sulfotransferases (STS-U) (9); N-acetylglucosamine-6-o-sulfotransferases (NAG6SF) (2)

Heparan sulfate sulfotransferases (HSSF) (5):
Hs6st, Hs3st-B, Hs2st, Hs3st-A, sfl

Unclassified sulfotransferases (STS-U) (9):
St4, CG13937, St1, St3, Tpst, CG31743, pip, CG14024, St2

N-acetylglucosamine-6-o-sulfotransferases (NAG6SF) (2):
CG31637, CG9550
